# positive regulation of mitophagy in response to mitochondrial depolarization (GO:0098779)

Organism: Mus musculus
Source: miEAA, GO Annotations indirect mature

microRNAs (13):
mmu-miR-329-3p, mmu-miR-758-3p, mmu-miR-5135, mmu-miR-421-5p, mmu-miR-1199-5p, mmu-miR-26a-5p, mmu-miR-362-5p, mmu-miR-465a-5p, mmu-miR-466i-3p, mmu-miR-362-3p, mmu-miR-324-3p, mmu-miR-465c-5p, mmu-miR-465b-5p
